positive regulation of ureteric bud formation
Rattus norvegicus, Gene Ontology annotations

Any process that increases the rate or extent of the developmental process pertaining to the initial formation of the ureteric bud from the Wolffian duct.

Identifier: GO:0072107
Parent terms: is a regulation of ureteric bud formation; is a positive regulation of animal organ morphogenesis; is a positive regulation of epithelial tube formation
Regulates: positively regulates ureteric bud formation
Aspect: biological process
Evidence codes: IEA electronic annotation; ISO sequence orthology; ISS sequence or structural similarity

Genes annotated directly (4):
- Six4 (SIX homeobox 4): involved in, ISO
- Gata3 (GATA binding protein 3): involved in, ISO
- Gdnf (glial cell derived neurotrophic factor): involved in, ISS; ISO
- Six1 (SIX homeobox 1): involved in, IEA; ISO
